Gene list: PMC4659591 F10
Species: Homo sapiens
Database: Enrichr library PFOCR Pathways 2023
Study: PMC4659591
Set type: genes read from a pathway figure of a published paper
Resource: https://pfocr.wikipathways.org/

Genes (11):
- CDK6 (cyclin dependent kinase 6)
- TP53 (tumor protein p53)
- BAX (BCL2 associated X, apoptosis regulator)
- CDK1 (cyclin dependent kinase 1)
- CDK2 (cyclin dependent kinase 2)
- MYC (MYC proto-oncogene, bHLH transcription factor)
- BNIP3 (BCL2 interacting protein 3)
- CDK4 (cyclin dependent kinase 4)
- IGF1 (insulin like growth factor 1)
- IGF1R (insulin like growth factor 1 receptor)
- BAD (BCL2 associated agonist of cell death)
